# POLR2A_MCF-7_hg19_2

Organism: Homo sapiens
Source: Harmonizome dataset ENCODE Transcription Factor Binding Site Profiles
Set type: transcription factor binding site profile
Association: gene-transcription factor binding site profile associations by binding of transcription factor near transcription start site of gene in cell line
Measurement: transcription factor DNA-binding by ChIP-seq

Genes (2163):
A1BG, A1BG-AS1, A4GALT, AAAS, AACS, AADAT, AAGAB, AAK1, AAMDC, AAMP, AANAT, AAR2, AARD, AARS1, AARS2, AARSD1, AASDH, AASDHPPT, AATF, ABAT, ABCA1, ABCA10, ABCA11P, ABCA17P, ABCA2,
ABCA3, ABCA5, ABCA7, ABCB1, ABCB10, ABCB4, ABCB6, ABCB7, ABCB8, ABCB9, ABCC1, ABCC10, ABCC12, ABCC13, ABCC3, ABCC4, ABCC5, ABCC8, ABCD1, ABCD3, ABCD4, ABCE1, ABCF2, ABCF3, ABCG1,
ABCG2, ABCG4, ABHD1, ABHD10, ABHD11, ABHD12, ABHD12B, ABHD13, ABHD14A, ABHD14A-ACY1, ABHD14B, ABHD15, ABHD16B, ABHD17A, ABHD17B, ABHD17C, ABHD18, ABHD2, ABHD3, ABHD4, ABHD5, ABHD6, ABHD8, ABI1, ABI2,
ABI3BP, ABL1, ABL2, ABLIM2, ABLIM3, ABO, ABR, ABRACL, ABT1, ABTB1, ABTB2, ABTB3, ACAA1, ACAA2, ACACA, ACAD10, ACAD11, ACAD8, ACAD9, ACADL, ACADM, ACADS, ACADSB, ACADVL, ACAP1,
ACAP2, ACAP3, ACAT1, ACAT2, ACBD3, ACBD4, ACBD5, ACBD6, ACBD7, ACCS, ACD, ACE, ACER2, ACER3, ACHE, ACIN1, ACKR3, ACLY, ACO1, ACO2, ACOT1, ACOT13, ACOT2, ACOT4, ACOT7,
ACOT8, ACOT9, ACOX1, ACOX3, ACOXL, ACP1, ACP2, ACP6, ACSF2, ACSF3, ACSL1, ACSL3, ACSL4, ACSL6, ACSM5, ACSS1, ACSS2, ACSS3, ACTA1, ACTA2, ACTB, ACTBL2, ACTG1, ACTG2, ACTL10,
ACTL6A, ACTL9, ACTMAP, ACTN1, ACTN3, ACTN4, ACTR10, ACTR1A, ACTR1B, ACTR2, ACTR3, ACTR3B, ACTR3C, ACTR5, ACTR6, ACTR8, ACTRT3, ACVR1, ACVR1B, ACVR1C, ACVR2A, ACVR2B, ACY1, ACY3, ACYP1,
ACYP2, ADAM10, ADAM11, ADAM15, ADAM17, ADAM22, ADAM23, ADAM28, ADAM32, ADAM9, ADAMTS1, ADAMTS12, ADAMTS14, ADAMTS15, ADAMTS17, ADAMTS19, ADAMTS20, ADAMTS3, ADAMTS4, ADAMTS6, ADAMTS9, ADAMTS9-AS2, ADAMTSL2, ADAMTSL3, ADAMTSL4,
ADAMTSL5, ADAP1, ADAP2, ADAR, ADARB1, ADARB2, ADARB2-AS1, ADAT1, ADAT2, ADAT3, ADCK1, ADCK2, ADCK5, ADCY1, ADCY2, ADCY3, ADCY4, ADCY5, ADCY6, ADCY8, ADCY9, ADCYAP1R1, ADD1, ADGB, ADGRA3,
ADGRB2, ADGRB3, ADGRE2, ADGRE5, ADGRF2P, ADGRF3, ADGRF4, ADGRG1, ADGRG2, ADGRG6, ADGRL1, ADGRL2, ADGRV1, ADH5, ADHFE1, ADI1, ADIG, ADIPOR1, ADIPOR2, ADIRF, ADISSP, ADK, ADM, ADM2, ADM5,
ADNP, ADNP2, ADO, ADORA1, ADORA2B, ADPGK, ADPRH, ADPRM, ADPRS, ADRA1B, ADRA2A, ADRA2B, ADRA2C, ADRB1, ADRB2, ADRM1, ADSL, ADSS1, ADSS2, AEBP1, AEBP2, AEN, AFAP1, AFAP1-AS1, AFAP1L1,
AFF1, AFF4, AFG3L1P, AFG3L2, AFMID, AFTPH, AGA, AGAP1, AGAP11, AGAP3, AGBL2, AGBL3, AGBL4, AGBL5, AGER, AGFG1, AGFG2, AGGF1, AGK, AGL, AGMAT, AGO1, AGO2, AGO3, AGO4,
AGPAT1, AGPAT2, AGPAT3, AGPAT5, AGPS, AGR2, AGR3, AGRN, AGTPBP1, AGTR1, AGTRAP, AHCTF1, AHCY, AHCYL1, AHCYL2, AHDC1, AHI1, AHNAK, AHNAK2, AHR, AHSA1, AHSA2P, AIDA, AIF1L, AIFM1,
AIFM2, AIG1, AIMP1, AIMP2, AIP, AIPL1, AIRIM, AJAP1, AJM1, AJUBA, AK1, AK2, AK3, AK4, AK5, AK7, AK8, AK9, AKAP1, AKAP10, AKAP11, AKAP12, AKAP13, AKAP17A, AKAP5,
AKAP7, AKAP8, AKAP8L, AKAP9, AKIP1, AKIRIN1, AKIRIN2, AKR1A1, AKR1E2, AKR7A2, AKR7A3, AKR7L, AKT1, AKT1S1, AKT2, AKTIP, ALAD, ALAS1, ALCAM, ALDH16A1, ALDH18A1, ALDH1A3, ALDH1B1, ALDH1L2, ALDH3A1,
ALDH3A2, ALDH3B1, ALDH4A1, ALDH5A1, ALDH6A1, ALDH7A1, ALDH9A1, ALDOA, ALDOC, ALG1, ALG10, ALG10B, ALG11, ALG12, ALG13, ALG14, ALG2, ALG3, ALG5, ALG6, ALG8, ALG9, ALK, ALKBH1, ALKBH2,
ALKBH3, ALKBH4, ALKBH5, ALKBH6, ALKBH7, ALKBH8, ALMS1, ALOX12, ALOX12B, ALOX12P2, ALOX15, ALOX15B, ALOX15P1, ALOX5, ALOXE3, ALS2, ALS2CL, ALX1, ALYREF, AMACR, AMD1, AMDHD1, AMDHD2, AMER1, AMER2,
AMFR, AMIGO1, AMIGO2, AMIGO3, AMMECR1L, AMN1, AMOT, AMOTL1, AMOTL2, AMPD2, AMPD3, AMPH, AMT, AMZ1, AMZ2, AMZ2P1, ANAPC1, ANAPC10, ANAPC11, ANAPC13, ANAPC15, ANAPC16, ANAPC2, ANAPC4, ANAPC5,
ANAPC7, ANG, ANGEL1, ANGEL2, ANGPT2, ANGPTL4, ANGPTL5, ANGPTL8, ANK2, ANK3, ANKAR, ANKDD1A, ANKEF1, ANKFY1, ANKH, ANKHD1, ANKHD1-EIF4EBP3, ANKIB1, ANKLE2, ANKMY1, ANKMY2, ANKRA2, ANKRD10, ANKRD11, ANKRD12,
ANKRD13A, ANKRD13B, ANKRD13C, ANKRD13D, ANKRD16, ANKRD17, ANKRD18A, ANKRD18B, ANKRD18DP, ANKRD19P, ANKRD2, ANKRD20A5P, ANKRD24, ANKRD26, ANKRD26P1, ANKRD26P3, ANKRD27, ANKRD28, ANKRD29, ANKRD31, ANKRD33B, ANKRD34A, ANKRD34B, ANKRD34C, ANKRD36,
ANKRD36B, ANKRD36BP2, ANKRD37, ANKRD39, ANKRD40, ANKRD42, ANKRD44, ANKRD46, ANKRD49, ANKRD50, ANKRD52, ANKRD54, ANKRD6, ANKRD63, ANKRD9, ANKS1A, ANKS1B, ANKS3, ANKS6, ANKZF1, ANLN, ANO1, ANO10, ANO2, ANO5,
ANO6, ANO7, ANO8, ANO9, ANOS1, ANP32A, ANP32B, ANP32D, ANP32E, ANTXR1, ANTXR2, ANXA11, ANXA2, ANXA2P2, ANXA2R, ANXA3, ANXA4, ANXA5, ANXA6, ANXA7, ANXA9, AOC3, AOC4P, AOPEP, AP1AR,
AP1B1, AP1B1P1, AP1G1, AP1G2, AP1M1, AP1M2, AP1S1, AP1S2, AP1S3, AP2A1, AP2A2, AP2B1, AP2M1, AP2S1, AP3B1, AP3B2, AP3D1, AP3M1, AP3M2, AP3S1, AP3S2, AP4B1, AP4E1, AP4M1, AP4S1,
AP5M1, AP5S1, AP5Z1, APAF1, APBA1, APBA3, APBB1IP, APBB2, APBB3, APC, APCDD1, APEH, APEX1, APEX2, APH1A, APH1B, API5, APIP, APLF, APLN, APLP1, APLP2, APMAP, APOBEC3B, APOC1,
APOC4, APOC4-APOC2, APOE, APOL1, APOL2, APOLD1, APOM, APOO, APOOL, APP, APPBP2, APPL1, APPL2, APRT, APTX, AQP1, AQP10, AQP11, AQP3, AQP6, AQR, AR, ARAF, ARAP1, ARAP2,
ARAP3, ARC, ARCN1, AREG, AREL1, ARF1, ARF3, ARF4, ARF5, ARF6, ARFGAP1, ARFGAP2, ARFGAP3, ARFGEF1, ARFGEF2, ARFGEF3, ARFIP1, ARFIP2, ARFRP1, ARG2, ARGLU1, ARHGAP1, ARHGAP10, ARHGAP11A, ARHGAP11B,
ARHGAP12, ARHGAP17, ARHGAP18, ARHGAP19, ARHGAP19-SLIT1, ARHGAP21, ARHGAP22, ARHGAP24, ARHGAP26, ARHGAP27, ARHGAP29, ARHGAP31, ARHGAP33, ARHGAP4, ARHGAP42, ARHGAP44, ARHGAP5, ARHGAP5-AS1, ARHGAP8, ARHGDIA, ARHGDIG, ARHGEF1, ARHGEF10, ARHGEF10L, ARHGEF11,
ARHGEF12, ARHGEF15, ARHGEF16, ARHGEF17, ARHGEF18, ARHGEF19, ARHGEF2, ARHGEF25, ARHGEF26, ARHGEF26-AS1, ARHGEF28, ARHGEF3, ARHGEF37, ARHGEF39, ARHGEF40, ARHGEF5, ARID1A, ARID1B, ARID2, ARID3A, ARID3B, ARID3C, ARID4A, ARID4B, ARID5A,
ARID5B, ARIH1, ARIH2, ARIH2OS, ARK2N, ARL1, ARL11, ARL13B, ARL14, ARL14EP, ARL15, ARL16, ARL17A, ARL2, ARL2-SNX15, ARL2BP, ARL3, ARL4A, ARL4C, ARL4D, ARL5A, ARL5B, ARL6, ARL6IP1, ARL6IP4,
ARL6IP5, ARL6IP6, ARL8A, ARL8B, ARMC1, ARMC10, ARMC2, ARMC3, ARMC5, ARMC6, ARMC7, ARMC8, ARMC9, ARMCX1, ARMCX2, ARMCX3, ARMCX5, ARMCX5-GPRASP2, ARMCX6, ARMH1, ARMH3, ARMH4, ARNT, ARNT2, ARPC1A,
ARPC1B, ARPC2, ARPC3, ARPC4, ARPC4-TTLL3, ARPC5, ARPC5L, ARPIN, ARPIN-AP3S2, ARPP19, ARRB1, ARRB2, ARRDC1, ARRDC1-AS1, ARRDC2, ARRDC3, ARRDC4, ARSA, ARSB, ARSD, ARSG, ARSJ, ARSK, ART4, ART5,
ARTN, ARV1, ARVCF, AS3MT, ASAH1, ASAH2B, ASAP1, ASAP2, ASAP3, ASB1, ASB13, ASB16, ASB16-AS1, ASB18, ASB3, ASB6, ASB7, ASB8, ASB9, ASCC1, ASCC2, ASCC3, ASCL1, ASCL2, ASF1A,
ASF1B, ASH1L, ASH2L, ASIC1, ASL, ASMT, ASNS, ASNSD1, ASPDH, ASPG, ASPH, ASPHD1, ASPHD2, ASPM, ASPSCR1, ASRGL1, ASS1, ASTE1, ASTN1, ASTN2, ASXL1, ASXL2, ASXL3, ATAD1, ATAD2,
ATAD2B, ATAD3A, ATAD3B, ATAD3C, ATAD5, ATE1, ATF1, ATF2, ATF4, ATF5, ATF6, ATF6B, ATF7, ATF7IP, ATF7IP2, ATG10, ATG101, ATG12, ATG13, ATG14, ATG16L1, ATG16L2, ATG2A, ATG2B, ATG3,
ATG4A, ATG4B, ATG4C, ATG4D, ATG5, ATG7, ATG9A, ATIC, ATL1, ATL2, ATL3, ATM, ATMIN, ATN1, ATOH1, ATOH7, ATOX1, ATP10D, ATP11A, ATP11AUN, ATP11B, ATP12A, ATP13A1, ATP13A2, ATP13A4,
ATP1A1, ATP1A1-AS1, ATP1A3, ATP1B1, ATP1B2, ATP1B3, ATP2A1, ATP2A2, ATP2A3, ATP2B4, ATP2C2, ATP5F1A, ATP5F1B, ATP5F1C, ATP5F1D, ATP5F1E, ATP5F1EP2, ATP5IF1, ATP5MC1, ATP5MC2, ATP5MC3, ATP5ME, ATP5MF, ATP5MF-PTCD1, ATP5MG,
ATP5MJ, ATP5PB, ATP5PD, ATP5PF, ATP5PO, ATP6AP1, ATP6AP2, ATP6V0A1, ATP6V0A2, ATP6V0B, ATP6V0C, ATP6V0CP3, ATP6V0D1, ATP6V0E1, ATP6V0E2, ATP6V1A, ATP6V1B2, ATP6V1C1, ATP6V1C2, ATP6V1D, ATP6V1E1, ATP6V1E2, ATP6V1F, ATP6V1G1, ATP6V1G2,
ATP6V1H, ATP7A, ATP7B, ATP8A1, ATP8B1, ATP8B2, ATP8B3, ATP9A, ATP9B, ATPAF1, ATPAF2, ATR, ATRAID, ATRIP, ATRN, ATRNL1, ATRX, ATXN1, ATXN10, ATXN1L, ATXN2, ATXN2L, ATXN3, ATXN7, ATXN7L1,
ATXN7L2, ATXN7L3, ATXN7L3B, AUH, AUNIP, AUP1, AURKA, AURKAIP1, AURKB, AURKC, AUTS2, AVEN, AVL9, AVPI1, AVPR1B, AVPR2, AXDND1, AXIN1, AXIN2, AXL, AZI2, AZIN1, AZIN2, B2M, B3GALNT1,
B3GALNT2, B3GALT4, B3GALT5-AS1, B3GALT6, B3GAT2, B3GAT3, B3GLCT, B3GNT1, B3GNT2, B3GNT3, B3GNT4, B3GNT5, B3GNT8, B3GNT9, B4GALNT1, B4GALNT2, B4GALNT3, B4GALNT4, B4GALT1, B4GALT2, B4GALT3, B4GALT4, B4GALT5, B4GALT6, B4GALT7,
B9D1, B9D2, BABAM1, BABAM2, BACC1, BACE1, BACE1-AS, BACE2, BACH2, BAD, BAG1, BAG2, BAG3, BAG4, BAG5, BAGE, BAGE2, BAGE3, BAGE4, BAGE5, BAHCC1, BAHD1, BAIAP2, BAIAP2L1, BAIAP3,
BAK1, BAMBI, BANF1, BANP, BAP1, BARD1, BARHL1, BARX2, BASP1, BASP1P1, BATF, BATF2, BAX, BAZ1A, BAZ1B, BAZ2A, BAZ2B, BBC3, BBIP1, BBLN, BBOF1, BBS1, BBS10, BBS12, BBS2,
BBS4, BBS5, BBS7, BBS9, BBX, BCAM, BCAP29, BCAP31, BCAR1, BCAR3, BCAS1, BCAS2, BCAS3, BCAS4, BCAT1, BCAT2, BCCIP, BCDIN3D, BCKDHA, BCKDHB, BCKDK, BCL10, BCL11A, BCL11B, BCL2,
BCL2L1, BCL2L10, BCL2L11, BCL2L12, BCL2L13, BCL2L14, BCL2L2, BCL2L2-PABPN1, BCL3, BCL6, BCL6B, BCL7A, BCL7B, BCL7C, BCL9, BCL9L, BCLAF1, BCOR, BCR, BCRP2, BCS1L, BDKRB2, BDNF-AS, BDP1, BECN1,
BEND3, BEND6, BEND7, BEST4, BET1, BET1L, BEX1, BEX2, BEX4, BEX5, BFAR, BFSP1, BGLAP, BHLHA9, BHLHE22, BHLHE23, BHLHE40, BHLHE41, BICD1, BICD2, BICDL1, BICDL2, BICDL3P, BID, BIK,
BIN1, BIN3, BIRC2, BIRC3, BIRC5, BIRC6, BIRC7, BIRC8, BIVM, BKGD, BLCAP, BLM, BLMH, BLNK, BLOC1S1, BLOC1S1-RDH5, BLOC1S2, BLOC1S3, BLOC1S4, BLOC1S5, BLOC1S5-TXNDC5, BLOC1S6, BLVRA, BLVRB, BLZF1,
BMAL1, BMAL2, BMERB1, BMI1, BMP1, BMP2, BMP2K, BMP4, BMP6, BMP8A, BMP8B, BMPER, BMPR1A, BMPR1B, BMPR2, BMS1, BMS1P1, BMS1P4, BNC1, BNIP1, BNIP2, BNIP3, BNIP3L, BNIP5, BOC,
BOD1, BOD1L1, BOK, BOK-AS1, BOLA1, BOLA2, BOLA2B, BOLA3, BOLA3-DT, BOLL, BOP1, BORA, BORCS6, BORCS7, BORCS7-ASMT, BPGM, BPHL, BPIFA1, BPNT1, BPTF, BRAF, BRAP, BRAT1, BRCA1, BRCA2,
BRCC3, BRD1, BRD3, BRD7, BRD8, BRD9, BRF1, BRF2, BRI3, BRI3BP, BRICD5, BRINP1, BRINP2, BRINP3, BRIP1, BRIX1, BRK1, BRME1, BRMS1, BRMS1L, BROX, BRPF1, BRPF3, BRWD1, BRWD1-AS1,
BRWD3, BSCL2, BSDC1, BSG, BSN, BSN-DT, BSND, BSPH1, BSPRY, BST2, BTAF1, BTBD1, BTBD10, BTBD19, BTBD2, BTBD3, BTBD6, BTBD7, BTBD8, BTBD9, BTC, BTD, BTF3, BTF3L4, BTG1,
BTG2, BTG3, BTN2A1, BTN2A2, BTN2A3P, BTN3A1, BTN3A2, BTN3A3, BTRC, BUB1, BUB1B, BUB3, BUD13, BUD31, BYSL, BZW1, BZW2, C10orf67, C10orf88, C10orf95, C11orf24, C11ORF48, C11orf52, C11orf58, C11orf65,
C11orf68, C11orf71, C11orf91, C11orf96, C12orf42, C12orf43, C12orf57, C12orf60, C12orf75, C14orf119, C14orf132, C14orf93, C15orf40, C15orf61, C16orf46, C16orf82, C16orf89, C16orf95, C17orf100, C17orf107, C17orf58, C17orf75, C18ORF21, C18orf32, C18orf54,
C19orf12, C19orf25, C19orf33, C19orf44, C19orf47, C19orf48P, C19orf53, C19orf73, C19orf81, C1D, C1GALT1, C1GALT1C1, C1orf115, C1orf122, C1orf159, C1orf174, C1orf198, C1orf21, C1orf210, C1orf216, C1orf220, C1orf35, C1orf50, C1orf52, C1orf53,
C1orf56, C1orf74, C1QBP, C1QL1, C1QL2, C1QL3, C1QL4, C1QTNF2, C1QTNF6, C20orf141, C20orf144, C20orf203, C20orf96, C21orf58, C21orf91, C22orf23, C22orf39, C22orf42, C22orf46P, C2CD2, C2CD2L, C2CD3, C2CD4A, C2CD4D, C2CD5,
C2orf15, C2orf42, C2orf68, C2orf69, C2orf76, C3orf18, C3orf38, C3orf52, C3orf62, C3orf70, C3orf80, C4orf33, C4orf36, C4orf46, C5orf15, C5orf22, C5orf24, C5orf34, C5orf47, C5orf63, C6orf120, C6orf132, C6orf141, C6orf52, C6orf62,
C6orf89, C7orf25, C7orf57, C8G, C8orf33, C8orf34, C8orf44, C8orf44-SGK3, C8orf48, C8orf58, C8orf74, C8orf76, C8orf82, C9orf152, C9orf163, C9orf40, C9orf43, C9orf50, C9orf72, C9orf78, C9orf85, CA11, CA12, CA13, CA2,
CA3, CA5B, CA5BP1, CA8, CAAP1, CAB39, CAB39L, CABCOCO1, CABIN1, CABLES1, CABLES2, CABYR, CACFD1, CACHD1, CACNA1B, CACNA1D, CACNA1F, CACNA1G, CACNA1H, CACNA2D1, CACNA2D2, CACNB1, CACNB2, CACNB3, CACNB4,
CACNG3, CACNG4, CACNG5, CACNG6, CACNG7, CACTIN, CACUL1, CACYBP, CAD, CADM1, CADM2, CADM4, CADPS, CADPS2, CAGE1, CAHM, CALB1, CALB2, CALCB, CALCOCO1, CALCOCO2, CALCR, CALHM2, CALHM3, CALM1,
CALM2, CALM3, CALR, CALR3, CALU, CAMK1, CAMK1D, CAMK2A, CAMK2B, CAMK2D, CAMK2G, CAMK2N1, CAMK2N2, CAMK4, CAMKK1, CAMKK2, CAMKMT, CAMKV, CAMLG, CAMP, CAMSAP1, CAMSAP2, CAMSAP3, CAMTA1, CAMTA2,
CAND1, CANT1, CANX, CAP1, CAP2, CAPN1, CAPN10, CAPN12, CAPN13, CAPN15, CAPN5, CAPN7, CAPN8, CAPN9, CAPNS1, CAPRIN1, CAPRIN2, CAPS, CAPS2, CAPZA1, CAPZA2, CAPZB, CARD10, CARD19, CARD8,
CARD9, CARF, CARHSP1, CARINH, CARM1, CARNMT1, CARNS1, CARS1, CARS2, CARTPT, CASC15, CASC2, CASC3, CASD1, CASK, CASKIN2, CASP2, CASP3, CASP6, CASP7, CASP8, CASP8AP2, CASP9, CASR, CAST,
CASZ1, CAT, CATSPER1, CATSPER2, CATSPER2P1, CATSPER4, CATSPERD, CATSPERE, CATSPERG, CAV1, CAV2, CBARP, CBFA2T2, CBFB, CBL, CBLB, CBLC, CBLL1, CBLN3, CBLN4, CBR1, CBR3, CBR4, CBS, CBX1,
CBX2, CBX3, CBX3P2, CBX4, CBX5, CBX6, CBX7, CBX8, CBY1, CBY3, CC2D1A, CC2D1B, CC2D2B, CCAR1, CCAR2, CCDC102A, CCDC102B, CCDC106, CCDC107, CCDC112, CCDC117, CCDC12, CCDC120, CCDC121, CCDC122,
CCDC124, CCDC126, CCDC127, CCDC13, CCDC134, CCDC136, CCDC137, CCDC138, CCDC14, CCDC140, CCDC142, CCDC144A, CCDC144BP, CCDC144CP, CCDC146, CCDC148, CCDC15, CCDC150, CCDC157, CCDC159, CCDC163, CCDC166, CCDC167, CCDC169, CCDC169-SOHLH2,
CCDC170, CCDC171, CCDC174, CCDC175, CCDC18, CCDC180, CCDC181, CCDC183, CCDC184, CCDC185, CCDC186, CCDC22, CCDC24, CCDC25, CCDC28A, CCDC28B, CCDC32, CCDC34, CCDC38, CCDC39, CCDC40, CCDC42, CCDC43, CCDC47, CCDC50,
CCDC51, CCDC57, CCDC59, CCDC6, CCDC61, CCDC62, CCDC66, CCDC68, CCDC69, CCDC7, CCDC71, CCDC71L, CCDC74A, CCDC74B, CCDC77, CCDC78, CCDC81, CCDC82, CCDC83, CCDC85A, CCDC85B, CCDC85C, CCDC86, CCDC87, CCDC88A,
CCDC88C, CCDC89, CCDC9, CCDC90B, CCDC92, CCDC93, CCDC97, CCER1, CCK, CCL23, CCM2, CCNA1, CCNA2, CCNB1, CCNB1IP1, CCNB2, CCNC, CCND1, CCND3, CCNDBP1, CCNE1, CCNE2, CCNF, CCNG1, CCNG2,
CCNH, CCNI, CCNI2, CCNJ, CCNJL, CCNK, CCNL1, CCNL2, CCNO, CCNT1, CCNT2, CCNYL1, CCP110, CCPG1, CCR10, CCRL2, CCS, CCSAP, CCSER1, CCSER2, CCT2, CCT3, CCT4, CCT5, CCT6A,
CCT6A2P, CCT6A3P, CCT6B, CCT7, CCT8, CCT8L2, CCZ1, CCZ1B, CD109, CD14, CD151, CD160, CD164, CD164L2, CD247, CD27, CD274, CD276, CD28, CD2AP, CD2BP2, CD300C, CD300LG, CD302, CD320,
CD33, CD44, CD46, CD47, CD55, CD58, CD59, CD63, CD68, CD7, CD72, CD80, CD81, CD82, CD83, CD8A, CD9, CD99L2, CD99P1, CDADC1, CDAN1, CDC123, CDC14A, CDC14B, CDC16,
CDC20, CDC20B, CDC23, CDC25A, CDC25B, CDC25C, CDC26, CDC27, CDC34, CDC37, CDC37L1, CDC40, CDC42, CDC42BPA, CDC42BPB, CDC42BPG, CDC42EP1, CDC42EP2, CDC42EP3, CDC42EP4, CDC42EP5, CDC42SE1, CDC42SE2, CDC45, CDC5L,
CDC6, CDC7, CDC73, CDCA2, CDCA3, CDCA4, CDCA5, CDCA7, CDCA7L, CDCA8, CDH1, CDH11, CDH15, CDH18, CDH24, CDH3, CDHR2, CDHR4, CDHR5, CDIN1, CDIP1, CDIPT, CDK1, CDK10, CDK11A,
CDK11B, CDK12, CDK13, CDK16, CDK17, CDK18, CDK19, CDK2, CDK20, CDK2AP1, CDK2AP2, CDK3, CDK4, CDK5, CDK5R1, CDK5R2, CDK5RAP1, CDK5RAP2, CDK5RAP3, CDK6, CDK7, CDK8, CDK9, CDKAL1, CDKL1,
CDKL2, CDKL3, CDKL5, CDKN1B, CDKN1C, CDKN2A, CDKN2AIP, CDKN2B, CDKN2B-AS1, CDKN2C, CDKN2D, CDKN3, CDNF, CDON, CDPF1, CDR2, CDR2L, CDRT15, CDRT15P1, CDS1, CDS2, CDT1, CDV3, CDYL2, CEACAM21,
CEACAM5, CEACAM8, CEBPA, CEBPB, CEBPD, CEBPG, CEBPZ, CECR7, CELA2B, CELF1, CELF4, CELF6, CELP, CELSR1, CELSR2, CELSR3, CEMIP, CEMP1, CENATAC, CEND1, CENPA, CENPB, CENPBD1P, CENPC, CENPE,
CENPF, CENPH, CENPI, CENPK, CENPL, CENPM, CENPN, CENPO, CENPP, CENPQ, CENPS, CENPS-CORT, CENPT, CENPU, CENPV, CENPW, CEP104, CEP112, CEP120, CEP126, CEP131, CEP135, CEP15, CEP152, CEP162,
CEP164, CEP170, CEP170B, CEP19, CEP192, CEP250, CEP290, CEP295, CEP350, CEP41, CEP44, CEP55, CEP57, CEP57L1, CEP63, CEP68, CEP70, CEP72, CEP76, CEP78, CEP83, CEP85, CEP89, CEP95, CEP97,
CEPT1, CERCAM, CERK, CERKL, CERS1, CERS2, CERS4, CERS5, CERS6, CES2, CETN2, CETN3, CETN4P, CETP, CFAP119, CFAP126, CFAP157, CFAP161, CFAP184, CFAP20, CFAP206, CFAP20DC, CFAP210, CFAP221, CFAP263,
CFAP276, CFAP298, CFAP300, CFAP36, CFAP410, CFAP418, CFAP68, CFAP77, CFAP90, CFAP97D1, CHLSN, CIMAP2, CIMIP5, CIMIP6, CLBA1, CLMB, COA8, COQ8A, COQ8B, COXFA4L3, CPAP, CPLANE1, CRYBG1, CRYBG2, CSTPP1,
CYBC1, CYREN, CZIB, DCPH1, DEMA1, DEPP1, DIPK2A, DMAC2, DMAC2L, DNAAF19, DNAAF8, DNAAF9, DNAI7, DOCK8-AS1, DORIP1, DRC12, EMSY, EPCIP-AS1, EPOP, ERG28, FAAP100, FAAP24, FAM174C, FAM241A, FAM241B,
FERRY3, FIMP1, FIRRM, FMC1, FREY1, FSAF1, GATD3, GET3, GOLM2, GON7, GPAT3, GPAT4, GPRASP3, GRK2, GRK3, HAPSTR1, HDHD5-AS1, HDIP1, HIKESHI, HPF1, HROB, IFTAP, IHO1, IL40, ILRUN,
INAVA, INTS13, INTS15, IRX2-DT, JHY, KCNJ5-AS1, KICS2, KNL1, KYAT1, KYAT3, LIAT1, LINC01621, LINC02870, LINC02875, LINC02877, LINC02897, LINC02908, LINC02913, LINC03042, LINC03124, LTAP1, LY6S-AS1, MAB21L4, MACIR, MAIP1,
MAPDA, MCUB, MEIOC, METTL26, MICOS13, MIR1915HG, MISO1, MIX23, MOSMO, MRNIP, MTNAP1, MTRES1, MTRFR, MYG1, NAXD, NAXE, NCBP3, NDUFAF8, NICOL1, NKAPD1, NOCT, NOPCHAP1, ODAD1, ODAD2, ODAD3,
ODR4, PAK6-AS1, PALM2AKAP2, PAXX, PCOTH, PEX39, PGCKA1, PGGHG, PHAF1, PIERCE1, POLR1G, POPDC1, POPDC1-AS1, PPDPFL, PRMT2IP, PRXL2C, QNG1, QTGAL, RAB5IF, RBIS, REX1BD, RIMOC1, RIOX1, RLIG1, RMC1,
RMP64, RNF32-DT, RPP38-DT, RRM2, RTL10, RTRAF, RUSF1, S1PR3, SAMTOR, SELENOH, SGF29, SHFL, SHLD1, SLF1, SLIRP-OT1, SMIM29, SNHG28, SNHG32, SPACA9, SPEM2, SPINDOC, SPMAP1, SPMIP5, SPOUT1, SPRING1,
STMP1, STPG3, STPG4, STUM, SVBP, TEDC1, TEDC2, TEKTIP1, TEX55, TIMM29, TLE5, TMEM121B, TMEM250, TMEM266, TMEM267, TMEM268, TOP6BL, TRAPPC14, TRIR, TRMO, TSLIG2, TWNK, UQCC6, VMA22, VPS35L,
VPS50, WASHC3, WDCP, XTBD1, YJU2, YJU2B, YWHAH-AS1, ZFTA, ZNF22-AS1, ZNG1A, ZNG1B, ZNG1C, ZNG1E
